# cellular response to ethanol

Organism: Gallus gallus
Source: Gene Ontology annotations
Aspect: biological process
Evidence codes: IEA electronic annotation

Any process that results in a change in state or activity of a cell (in terms of movement, secretion, enzyme production, gene expression, etc.) as a result of an ethanol stimulus.

Genes annotated directly (2):
- GLRA1 (glycine receptor alpha 1): involved in, IEA
- ADCY7 (adenylate cyclase 7): involved in, IEA

Identifier: GO:0071361
Parent terms: is a response to ethanol; is a cellular response to alcohol
